sd (scalloped)
Drosophila melanogaster, TFLink, small-scale evidence

Targets (5):
- bs (blistered): DNase I footprinting,inferred by curator [ORegAnno,REDfly]; PMID 20965965, 9869643, 26578589
- ct (cut): DNase I footprinting,inferred by curator [ORegAnno,REDfly]; PMID 11303087, 20965965, 26578589
- kni (knirps): DNase I footprinting,electrophoretic mobility shift assay,inferred by curator [ORegAnno,REDfly]; PMID 20965965, 12466192, 26578589
- salm (spalt major): DNase I footprinting,electrophoretic mobility shift assay,inferred by curator [ORegAnno,REDfly]; PMID 11303087, 15079076, 26578589, 20965965
- vg (vestigial): DNase I footprinting,electrophoretic mobility shift assay,inferred by curator [ORegAnno,REDfly]; PMID 11303087, 20965965, 26578589, 19500564
